Organism: Mus musculus
Source: Enrichr library MGI Mammalian Phenotype Level 4 2024
Set type: genes associated with a phenotype
Resource: http://www.informatics.jax.org/

Genes (14):
- Pds5a (PDS5 cohesin associated factor A)
- Gdnf (glial cell line derived neurotrophic factor)
- Zic2 (zinc finger protein of the cerebellum 2)
- Tlx2 (T cell leukemia, homeobox 2)
- Igsf3 (immunoglobulin superfamily, member 3)
- Spry2 (sprouty RTK signaling antagonist 2)
- Phox2b (paired-like homeobox 2b)
- Sox10 (SRY (sex determining region Y)-box 10)
- Gfra1 (glial cell line derived neurotrophic factor family receptor alpha 1)
- Ednrb (endothelin receptor type B)
- Pds5b (PDS5 cohesin associated factor B)
- Slc6a4 (solute carrier family 6 (neurotransmitter transporter, serotonin), member 4)
- Ret (ret proto-oncogene)
- Sema3a (sema domain, immunoglobulin domain (Ig), short basic domain, secreted, (semaphorin) 3A)

Set: Abnormal Enteric Nervous System Morphology MP:0001044
